Organism: Caenorhabditis elegans
Source: Gene Ontology annotations
Aspect: biological process
Evidence codes: IBA biological aspect of ancestor

Genes annotated directly (1):
- gars-1 (Glycine--tRNA ligase): involved in, IBA

GO term: mitochondrial glycyl-tRNA aminoacylation
The process of coupling glycine to glycyl-tRNA in a mitochondrion, catalyzed by glycyl-tRNA synthetase. In tRNA aminoacylation, the amino acid is first activated by linkage to AMP and then transferred to either the 2'- or the 3'-hydroxyl group of the 3'-adenosine residue of the tRNA.
Identifier: GO:0070150
Parent terms: is a glycyl-tRNA aminoacylation; is a tRNA aminoacylation for mitochondrial protein translation
